Gene set: acacb
Species: Homo sapiens
Database: Harmonizome dataset GeneRIF Biological Term Annotations
Description: acetyl-CoA carboxylase beta. Acetyl-CoA carboxylase (ACC) is a complex multifunctional enzyme system. ACC is a biotin-containing enzyme which catalyzes the carboxylation of acetyl-CoA to malonyl-CoA, the rate-limiting step in fatty acid synthesis. ACC-beta is thought to control fatty acid oxidation by means of the ability of malonyl-CoA to inhibit carnitine-palmitoyl-CoA transferase I, the rate-limiting step in fatty acid uptake and oxidation by mitochondria. ACC-beta may be involved in the regulation of fatty acid oxidation, rather than fatty acid biosynthesis. There is evidence for the presence of two ACC-beta isoforms. [provided by RefSeq, Jul 2008] (NCBI Entrez Gene Database, 32)
Set type: biological term
Association: gene-biological term associations from literature-supported statements describing functions of genes
Measurement: association by literature curation

Genes (2):
ACACB, AGTR1
